# Cardiac stem and precursor cells

Organism: Homo sapiens
Source: PanglaoDB
Organ: Heart
Germ layer: Mesoderm

Canonical markers (8):
- TBX4 (T-box transcription factor 4)
- MESP1 (mesoderm posterior bHLH transcription factor 1)
- ISL1 (ISL LIM homeobox 1)
- ANKRD1 (ankyrin repeat domain 1)
- NKX2-5 (NK2 homeobox 5)
- TBX3 (T-box transcription factor 3)
- WNT5A (Wnt family member 5A)
- ADGRL2 (adhesion G protein-coupled receptor L2)

Other markers (10):
ABCG2, ETV2, MYH6, KITLG, KIT, TBX18, BMP4, GATA4, FUT4, WT1
